Curated gene-disease associations, Comparative Toxicogenomics Database
Organism: Homo sapiens

Hypochondroplasia: FGFR3 (OMIM 146000)
Hypogammaglobulinemia and Isolated growth hormone deficiency, X-linked: BTK (OMIM 307200)
Hypoglycemia, leucine-induced: ABCC8 (OMIM 240800)
Hypokalemic Periodic Paralysis: CACNA1S (PMID 11912116, 19822448); SCN4A (PMID 11912116)
Hypokalemic Periodic Paralysis, Type 2: SCN4A (OMIM 613345)
Hypolipoproteinemias: LPA (PMID 10484779)
Hypomagnesemia 1, Intestinal: TRPM6 (OMIM 602014)
Hypomagnesemia 2, renal: FXYD2 (OMIM 154020)
Hypomagnesemia 4, Renal: EGF (OMIM 611718)
Hypomagnesemia 5, Renal, with Ocular Involvement: CLDN19 (OMIM 248190)
Hypomagnesemia primary: CLDN16 (OMIM 248250); FXYD2 (PMID 11062458)
Hypomyelination, Global Cerebral: SLC25A12 (OMIM 612949)
Hypoparathyroidism: CASR (PMID 11701698)
Hypoparathyroidism familial isolated: CASR (PMID 20119591); PTH (OMIM 146200)
Hypoparathyroidism-retardation-dysmorphism syndrome: TBCE (PMID 12389028)
Hypophosphatasia: ALPL (PMID 27466191); P2RX7 (PMID 27466191)
Hypophosphatasia, Adult: ALPL (OMIM 146300)
Hypophosphatasia, Childhood: ALPL (OMIM 241510)
Hypophosphatasia, Infantile: ALPL (OMIM 241500)
Hypophosphatemia: NR1I2 (PMID 19898264); SLC34A1 (PMID 9560283)
Hypophosphatemic Rickets with Hypercalciuria, Hereditary: SLC34A3 (OMIM 241530)
Hypophosphatemic Rickets, Autosomal Dominant: FGF23 (OMIM 193100)
Hypophosphatemic Rickets, Autosomal Recessive, 1: DMP1 (OMIM 241520)
Hypophosphatemic Rickets, Autosomal Recessive, 2: ENPP1 (OMIM 613312)
Hypopigmentation: EPG5 (PMID 23222957); GLI3 (PMID 18397875); RHOA (PMID 31570889)
Hypopituitarism: CYP17A1 (PMID 12970278); CYP19A1 (PMID 12970278); PRL (PMID 1304515)
Hypopituitarism and septooptic 'dysplasia': HESX1 (OMIM 182230)
Hypoproteinemia, Hypercatabolic: B2M (OMIM 241600)
Hypoprothrombinemias: F2 (PMID 3567158, 7740448)
Hypospadias 1, X-Linked: AR (OMIM 300633)
Hypospadias 2, X-Linked: MAMLD1 (OMIM 300758)
Hypotension, Orthostatic: ABCB1 (PMID 12082591); OPRD1 (PMID 2981652); OPRM1 (PMID 2981652)
Hypothalamic hamartomas: SMO (OMIM 241800)
Hypothyroidism, Congenital, Nongoitrous, 1: TSHR (OMIM 275200)
Hypothyroidism, Congenital, Nongoitrous, 2: PAX8 (OMIM 218700)
Hypothyroidism, Congenital, Nongoitrous, 5: NKX2-5 (OMIM 225250)
Hypotrichosis 5: EPS8L3 (OMIM 612841)
Hypotrichosis And Recurrent Skin Vesicles: DSC3 (OMIM 613102)
Hypotrichosis simplex: APCDD1 (PMID 20393562); LPAR6 (PMID 18297070)
Hypotrichosis, Localized, Autosomal Recessive 1: DSG4 (OMIM 607903)
